# Fanconi anemia pathway

Organism: Drosophila melanogaster
Source: FlyEnrichr library KEGG 2019
Set type: genes taking part in a curated pathway

Genes (25):
- Pms2 (Pms2)
- mus81 (mus81)
- Top3alpha (Topoisomerase 3alpha)
- Rev1 (DNA polymerase Rev1)
- PolZ1 (DNA polymerase zeta subunit 1)
- CG9062 (uncharacterized protein)
- RPA3 (Replication protein A3)
- Fancd2 (Fancd2)
- Fancl (fancl)
- mms4 (Methyl methanesulfonate sensitivity 4)
- Ercc1 (Ercc1)
- spn-D (spindle D)
- Fancm (Fanconi anemia group M helicase)
- Usp1 (Ubiquitin specific protease 1)
- RPA1 (Replication protein A1)
- Top3beta (Topoisomerase 3beta)
- RPA2 (Replication protein A2)
- mei-41 (meiotic 41)
- Blm (Bloom syndrome helicase)
- FANCI (Fanconi anemia complementation group I)
- slx1 (nuclease slx1)
- Mlh1 (Mlh1)
- PolI (DNA polymerase iota)
- spn-A (spindle A)
- mei-9 (meiotic 9)
